microRNA set: positive regulation of amyloid-beta formation (GO:1902004)
Species: Homo sapiens
Database: miEAA, GO Annotations indirect mature

microRNAs (442):
hsa-miR-132-3p, hsa-miR-4287, hsa-miR-200c-3p, hsa-miR-519a-3p, hsa-miR-4700-5p, hsa-miR-320c, hsa-miR-4277, hsa-miR-181b-5p, hsa-miR-670-3p, hsa-miR-4441, hsa-miR-642b-5p, hsa-miR-425-5p, hsa-miR-3189-5p, hsa-miR-4666b, hsa-miR-187-3p, hsa-miR-7160-3p, hsa-miR-1200, hsa-miR-144-5p, hsa-miR-211-5p, hsa-miR-1914-3p, hsa-miR-504-3p, hsa-miR-4691-5p, hsa-miR-3129-3p, hsa-miR-1277-5p, hsa-miR-150-5p,
hsa-miR-4749-3p, hsa-miR-4312, hsa-miR-320d, hsa-miR-6752-3p, hsa-miR-518a-5p, hsa-miR-149-5p, hsa-miR-637, hsa-miR-519e-5p, hsa-miR-374b-5p, hsa-miR-6747-3p, hsa-miR-216b-3p, hsa-miR-130a-3p, hsa-miR-548ax, hsa-miR-1286, hsa-miR-597-5p, hsa-miR-4645-5p, hsa-miR-6124, hsa-miR-411-3p, hsa-miR-599, hsa-miR-6511a-5p, hsa-miR-363-3p, hsa-miR-96-5p, hsa-miR-139-5p, hsa-miR-27b-3p, hsa-miR-2392,
hsa-miR-1236-3p, hsa-miR-6866-5p, hsa-miR-4486, hsa-miR-421, hsa-miR-676-5p, hsa-miR-1248, hsa-miR-4259, hsa-miR-5583-5p, hsa-miR-6826-5p, hsa-miR-548t-5p, hsa-miR-17-3p, hsa-miR-3937, hsa-miR-409-3p, hsa-miR-5007-3p, hsa-miR-6077, hsa-miR-379-3p, hsa-miR-3160-3p, hsa-miR-511-3p, hsa-miR-3134, hsa-miR-525-5p, hsa-miR-8485, hsa-miR-4725-3p, hsa-miR-4533, hsa-miR-296-5p, hsa-miR-4495,
hsa-miR-369-3p, hsa-miR-1228-5p, hsa-miR-527, hsa-miR-424-5p, hsa-miR-324-3p, hsa-miR-130b-3p, hsa-miR-2467-3p, hsa-miR-6792-3p, hsa-miR-20b-5p, hsa-miR-3158-5p, hsa-miR-664a-5p, hsa-miR-4665-5p, hsa-miR-129-5p, hsa-miR-3116, hsa-miR-6817-3p, hsa-miR-4768-3p, hsa-miR-3127-3p, hsa-miR-26b-5p, hsa-miR-623, hsa-miR-3184-5p, hsa-miR-125a-5p, hsa-miR-670-5p, hsa-miR-2682-5p, hsa-miR-10b-5p, hsa-miR-6756-3p,
hsa-miR-320b, hsa-miR-6089, hsa-miR-6749-3p, hsa-miR-3175, hsa-miR-1910-3p, hsa-miR-7844-5p, hsa-miR-4795-5p, hsa-miR-6849-3p, hsa-miR-6846-5p, hsa-miR-4271, hsa-miR-4731-5p, hsa-miR-4763-3p, hsa-miR-329-3p, hsa-miR-4257, hsa-miR-22-5p, hsa-miR-6751-5p, hsa-miR-138-5p, hsa-miR-3180-5p, hsa-miR-3692-3p, hsa-miR-29b-3p, hsa-let-7c-5p, hsa-miR-4716-3p, hsa-miR-519d-3p, hsa-miR-34a-5p, hsa-miR-410-3p,
hsa-miR-3612, hsa-miR-19b-3p, hsa-miR-361-5p, hsa-miR-1237-5p, hsa-miR-1205, hsa-miR-185-5p, hsa-miR-125b-5p, hsa-miR-6788-5p, hsa-miR-5196-5p, hsa-miR-5000-3p, hsa-miR-6769b-5p, hsa-miR-1283, hsa-miR-592, hsa-miR-449c-5p, hsa-miR-562, hsa-miR-6738-5p, hsa-miR-7-5p, hsa-let-7e-5p, hsa-miR-5591-5p, hsa-miR-490-5p, hsa-miR-922, hsa-miR-19a-3p, hsa-miR-25-5p, hsa-miR-5011-5p, hsa-miR-380-3p,
hsa-miR-8082, hsa-miR-744-5p, hsa-miR-6731-5p, hsa-miR-4429, hsa-miR-6882-3p, hsa-miR-128-3p, hsa-miR-223-3p, hsa-miR-30b-5p, hsa-miR-6859-3p, hsa-miR-2861, hsa-miR-1275, hsa-miR-4667-5p, hsa-miR-7110-3p, hsa-miR-375-3p, hsa-miR-5695, hsa-miR-651-3p, hsa-miR-6859-5p, hsa-miR-381-3p, hsa-miR-200b-3p, hsa-miR-7977, hsa-let-7d-5p, hsa-miR-4505, hsa-miR-3681-3p, hsa-miR-3678-3p, hsa-miR-4443,
hsa-miR-3152-3p, hsa-miR-625-5p, hsa-miR-3125, hsa-miR-374a-5p, hsa-miR-1303, hsa-miR-4661-3p, hsa-miR-106a-5p, hsa-miR-6793-3p, hsa-miR-548ah-5p, hsa-miR-571, hsa-miR-24-3p, hsa-miR-2355-5p, hsa-miR-17-5p, hsa-miR-145-5p, hsa-miR-204-5p, hsa-let-7f-5p, hsa-miR-4458, hsa-miR-4722-5p, hsa-miR-519d-5p, hsa-miR-6791-5p, hsa-miR-5006-3p, hsa-miR-498-5p, hsa-miR-541-3p, hsa-miR-224-5p, hsa-miR-548az-5p,
hsa-miR-195-5p, hsa-miR-625-3p, hsa-miR-6763-5p, hsa-miR-518c-5p, hsa-miR-30e-5p, hsa-miR-6764-3p, hsa-miR-31-3p, hsa-miR-939-5p, hsa-miR-885-5p, hsa-miR-137-3p, hsa-miR-205-5p, hsa-miR-5582-5p, hsa-miR-711, hsa-miR-22-3p, hsa-miR-15a-5p, hsa-miR-92a-2-5p, hsa-miR-7112-5p, hsa-miR-940, hsa-miR-98-5p, hsa-miR-4747-5p, hsa-miR-29c-3p, hsa-miR-6780b-5p, hsa-miR-6754-5p, hsa-miR-3609, hsa-miR-21-5p,
hsa-miR-30c-1-3p, hsa-miR-6512-3p, hsa-miR-612, hsa-miR-4534, hsa-miR-6734-5p, hsa-miR-6083, hsa-miR-7851-3p, hsa-miR-548n, hsa-miR-6721-5p, hsa-miR-877-5p, hsa-miR-6794-5p, hsa-miR-3680-3p, hsa-miR-4749-5p, hsa-miR-519b-3p, hsa-miR-6852-5p, hsa-miR-5787, hsa-miR-143-3p, hsa-miR-203a-3p, hsa-miR-5590-5p, hsa-miR-7515, hsa-miR-4308, hsa-miR-6893-5p, hsa-let-7i-5p, hsa-miR-133b, hsa-miR-2110,
hsa-miR-510-3p, hsa-miR-1255a, hsa-miR-335-5p, hsa-miR-429, hsa-miR-5692c, hsa-miR-187-5p, hsa-miR-889-3p, hsa-miR-4735-5p, hsa-miR-512-3p, hsa-miR-6883-3p, hsa-let-7a-5p, hsa-miR-7159-5p, hsa-miR-4436b-5p, hsa-miR-20a-5p, hsa-miR-4705, hsa-miR-216a-3p, hsa-miR-382-5p, hsa-miR-6871-5p, hsa-miR-373-3p, hsa-miR-6803-5p, hsa-miR-627-3p, hsa-miR-4755-5p, hsa-miR-4685-3p, hsa-miR-99b-5p, hsa-miR-3161,
hsa-miR-330-3p, hsa-miR-3162-3p, hsa-miR-582-5p, hsa-miR-4436a, hsa-miR-6797-3p, hsa-miR-873-5p, hsa-miR-16-5p, hsa-miR-5194, hsa-miR-890, hsa-miR-6832-3p, hsa-miR-520f-5p, hsa-miR-5586-3p, hsa-miR-378a-5p, hsa-miR-186-5p, hsa-miR-654-5p, hsa-let-7g-5p, hsa-miR-6889-5p, hsa-miR-1913, hsa-miR-6769a-5p, hsa-miR-4275, hsa-miR-519c-3p, hsa-let-7b-5p, hsa-miR-18a-3p, hsa-miR-4270, hsa-miR-548ao-5p,
hsa-miR-7155-5p, hsa-miR-320e, hsa-miR-106b-5p, hsa-miR-6076, hsa-miR-4672, hsa-miR-6838-5p, hsa-miR-3941, hsa-miR-4484, hsa-miR-3154, hsa-miR-6126, hsa-miR-31-5p, hsa-miR-3140-5p, hsa-miR-4758-3p, hsa-miR-3169, hsa-miR-326, hsa-miR-4306, hsa-miR-650, hsa-miR-202-3p, hsa-miR-6720-5p, hsa-miR-362-3p, hsa-miR-520a-5p, hsa-miR-3163, hsa-miR-6733-5p, hsa-miR-4644, hsa-miR-515-5p,
hsa-miR-5692b, hsa-miR-4455, hsa-miR-3123, hsa-miR-33a-5p, hsa-miR-619-3p, hsa-let-7b-3p, hsa-miR-4668-5p, hsa-miR-423-5p, hsa-miR-324-5p, hsa-miR-605-5p, hsa-miR-4781-5p, hsa-miR-4300, hsa-miR-4276, hsa-miR-6835-3p, hsa-miR-218-1-3p, hsa-miR-30d-5p, hsa-miR-93-5p, hsa-miR-5190, hsa-miR-4789-5p, hsa-miR-4706, hsa-miR-15b-5p, hsa-miR-3153, hsa-miR-6726-5p, hsa-miR-6777-5p, hsa-miR-591,
hsa-miR-10a-5p, hsa-miR-4493, hsa-miR-3616-5p, hsa-miR-6884-5p, hsa-miR-3121-3p, hsa-miR-526b-3p, hsa-miR-466, hsa-miR-4797-5p, hsa-miR-5011-3p, hsa-miR-3150a-3p, hsa-miR-6867-5p, hsa-miR-3124-3p, hsa-miR-4794, hsa-miR-4760-3p, hsa-miR-1911-3p, hsa-miR-186-3p, hsa-miR-6825-5p, hsa-miR-4673, hsa-miR-5584-3p, hsa-miR-573, hsa-miR-4500, hsa-miR-142-3p, hsa-miR-497-5p, hsa-miR-124-3p, hsa-miR-6768-3p,
hsa-miR-892b, hsa-miR-3714, hsa-miR-1184, hsa-miR-34b-5p, hsa-miR-6824-3p, hsa-miR-3919, hsa-miR-155-5p, hsa-miR-5699-5p, hsa-miR-4488, hsa-miR-6848-5p, hsa-miR-3191-5p, hsa-miR-4790-3p, hsa-miR-1207-5p, hsa-miR-30a-5p, hsa-miR-6744-5p, hsa-miR-605-3p, hsa-miR-3065-5p, hsa-miR-1261, hsa-miR-1343-5p, hsa-miR-30c-5p, hsa-miR-196a-5p, hsa-miR-4446-5p, hsa-miR-190a-3p, hsa-miR-4697-5p, hsa-miR-330-5p,
hsa-miR-4530, hsa-miR-452-5p, hsa-miR-548an, hsa-miR-4254, hsa-miR-133a-3p, hsa-miR-3916, hsa-miR-30c-2-3p, hsa-miR-27a-3p, hsa-miR-6796-3p, hsa-miR-4796-3p, hsa-miR-6770-5p, hsa-miR-9-5p, hsa-miR-26a-1-3p, hsa-miR-6739-5p, hsa-miR-485-5p, hsa-miR-920, hsa-miR-6878-5p, hsa-miR-1255b-5p, hsa-miR-143-5p, hsa-miR-1-3p, hsa-miR-8089, hsa-miR-505-3p, hsa-miR-221-3p, hsa-miR-3659, hsa-miR-7109-5p,
hsa-miR-574-5p, hsa-miR-4292, hsa-miR-320a-3p, hsa-miR-218-5p, hsa-miR-8085, hsa-miR-135a-5p, hsa-miR-888-5p, hsa-miR-6873-3p, hsa-miR-141-5p, hsa-miR-4428, hsa-miR-181a-5p, hsa-miR-7855-5p, hsa-miR-603, hsa-miR-6840-3p, hsa-miR-92a-3p, hsa-miR-6808-5p, hsa-miR-4733-3p
